Kinase: LIMK1 (LIM domain kinase 1)
Organism: Homo sapiens
Source: KEA3, BioGRID 2021 library
Content: binding partners from BioGRID

Interacting proteins (45):
APP, ARRB1, ARRB2, BAD, BLMH, BMPR2, BRAF, C22orf15, CDKN1C, CFL1, ELAVL1, ERBIN, FBXO7, FYN, H1-1, HSP90AA1, HSPA4, ITGA1, KIF23, LAMTOR1, LATS1, LIMK1, LIMK2, MAPK14, MAPKAPK2,
MBP, MFHAS1, MIIP, NRG1, OSBPL5, PAK1, PAK4, PAK6, POLR2D, PRKN, RAD54L, RRAS, RTEL1, SARNP, SH3PXD2B, SRPK1, TADA3, UXT, WASHC1, YWHAZ
